DNAAF1 (Homo sapiens): relations recorded in curated interaction databases

DNAAF1 interacts with ANKMY2 (IntAct/BioGRID) [PMID 27173435]; DDX39A (BioGRID) [PMID 32393512]; FADD (IntAct/BioGRID) [PMID 30561431]; GLRX3 (IntAct/BioGRID) [PMID 27173435]; NR3C1 (BioGRID) [PMID 31182584]; OBSL1 (IntAct/BioGRID) [PMID 27173435]; STOM (IntAct/BioGRID) [PMID 27173435]; XPNPEP3 (IntAct/BioGRID) [PMID 27173435].